# Methylmalonic acidemia with homocystinuria type cblF

Organism: Homo sapiens
Source: Orphanet rare diseases and associated genes

cblF type methylmalonic acidemia with homocystinuria is a form of methylmalonic acidemia with homocystinuria, an inborn error of vitamin B12 (cobalamin) metabolism characterized by megaloblastic anemia, lethargy, failure to thrive, developmental delay, intellectual deficit and seizures.

Associated genes (1):
- LMBRD1 (LMBR1 domain containing 1): disease-causing germline mutation(s), PMID:20301503

Identifier: ORPHA:79284
Parent terms: is a Methylmalonic acidemia with homocystinuria
